Organism: Homo sapiens
Source: Enrichr library Rummagene signatures
Set type: gene sets mined from supplementary tables of open-access papers
Resource: https://rummagene.com/

Labelled up (140):
- HOGA1 (4-hydroxy-2-oxoglutarate aldolase 1)
- GART (phosphoribosylglycinamide formyltransferase, phosphoribosylglycinamide synthetase, phosphoribosylaminoimidazole synthetase)
- FBXL6 (F-box and leucine rich repeat protein 6)
- MINK1 (misshapen like kinase 1)
- OSBPL2 (oxysterol binding protein like 2)
- LONP2 (lon peptidase 2, peroxisomal)
- ARIH1 (ariadne RBR E3 ubiquitin protein ligase 1)
- TCF12 (transcription factor 12)
- PTPN14 (protein tyrosine phosphatase non-receptor type 14)
- DZIP1 (DAZ interacting zinc finger protein 1)
- ABCF2 (ATP binding cassette subfamily F member 2)
- TMTC4 (transmembrane O-mannosyltransferase targeting cadherins 4)
- AMDHD2 (amidohydrolase domain containing 2)
- MAPDA (N6-Methyl-AMP deaminase)
- CIRBP (cold inducible RNA binding protein)
- ZNF711 (ZFX family zinc finger ZNF711)
- TMEM208 (transmembrane protein 208)
- VSIG10L (V-set and immunoglobulin domain containing 10 like)
- SHOC2 (SHOC2 leucine rich repeat scaffold protein)
- REPS1 (RALBP1 associated Eps domain containing 1)
- ITCH (itchy E3 ubiquitin protein ligase)
- CWC22 (CWC22 spliceosome associated protein)
- SYNRG (synergin gamma)
- ATG4D (autophagy related 4D cysteine peptidase)
- MBIP (MAP3K12 binding inhibitory protein 1)
- ELOF1 (elongation factor 1)
- LRIG1 (leucine rich repeats and immunoglobulin like domains 1)
- PKN2 (protein kinase N2)
- TMEM183A (transmembrane protein 183A)
- MYO5A (myosin VA)
- SMARCB1 (SWI/SNF related BAF chromatin remodeling complex subunit B1)
- PRKCH (protein kinase C eta)
- ZBTB33 (zinc finger and BTB domain containing 33)
- STOX2 (storkhead box 2)
- APH1A (aph-1A gamma-secretase subunit)
- APCDD1 (APC down-regulated 1)
- SH3TC1 (SH3 domain and tetratricopeptide repeats 1)
- AFAP1L2 (actin filament associated protein 1 like 2)
- MNAT1 (MNAT1 component of CDK activating kinase)
- C1GALT1C1 (C1GALT1 specific chaperone 1)
- ADAM33 (ADAM metallopeptidase domain 33)
- DEDD (death effector domain containing)
- EIF4G1 (eukaryotic translation initiation factor 4 gamma 1)
- APBB3 (amyloid beta precursor protein binding family B member 3)
- CLUH (CLUH binding protein of NUMT mRNA)
- CYTH1 (cytohesin 1)
- ABCF2-H2BK1 (ABCF2-H2BK1 readthrough)
- AJUBA (ajuba LIM protein)
- ORC4 (origin recognition complex subunit 4)
- PLGRKT (plasminogen receptor with a C-terminal lysine)
- SIK1 (salt inducible kinase 1)
- APP (amyloid beta precursor protein)
- WDR4 (WDR4 tRNA N7-guanosine methyltransferase non-catalytic subunit)
- KANSL1 (KAT8 regulatory NSL complex subunit 1)
- LMNA (lamin A/C)
- TRMT13 (tRNA methyltransferase 13)
- SF3B2 (splicing factor 3b subunit 2)
- CSNK1A1 (casein kinase 1 alpha 1)
- M6PR (mannose-6-phosphate receptor, cation dependent)
- ANAPC7 (anaphase promoting complex subunit 7)
- FRMD4B (FERM domain containing 4B)
- PLAA (phospholipase A2 activating protein)
- PRNP (prion protein (Kanno blood group))
- MED8 (mediator complex subunit 8)
- DAAM1 (dishevelled associated activator of morphogenesis 1)
- LZTR1 (leucine zipper like post translational regulator 1)
- TRAK1 (trafficking kinesin protein 1)
- NUDT4 (nudix hydrolase 4)
- MFAP4 (microfibril associated protein 4)
- IMPACT (impact RWD domain protein)
- ANXA7 (annexin A7)
- BSDC1 (BSD domain containing 1)
- ADCK5 (aarF domain containing kinase 5)
- NDRG1 (N-myc downstream regulated 1)
- RNF214 (ring finger protein 214)
- HAUS4 (HAUS augmin like complex subunit 4)
- ETFDH (electron transfer flavoprotein dehydrogenase)
- ACAD9 (acyl-CoA dehydrogenase family member 9)
- SMOX (spermine oxidase)
- BOD1 (biorientation of chromosomes in cell division 1)
- CDC42SE2 (CDC42 small effector 2)
- CUL1 (cullin 1)
- TMEM134 (transmembrane protein 134)
- IL6ST (interleukin 6 cytokine family signal transducer)
- IL36R (interleukin 36 receptor)
- CCNC (cyclin C)
- RNH1 (ribonuclease/angiogenin inhibitor 1)
- PDGFRB (platelet derived growth factor receptor beta)
- TMEM70 (transmembrane protein 70)
- DMAC1 (distal membrane arm assembly component 1)
- MATN2 (matrilin 2)
- ZDHHC21 (zDHHC palmitoyltransferase 21)
- KLF9 (KLF transcription factor 9)
- RCN2 (reticulocalbin 2)
- REEP4 (receptor accessory protein 4)
- SEMA6A (semaphorin 6A)
- CDH11 (cadherin 11)
- RAD51D (RAD51 paralog D)
- SLC39A10 (solute carrier family 39 member 10)
- FUBP1 (far upstream element binding protein 1)
- RHNO1 (RAD9-HUS1-RAD1 interacting nuclear orphan 1)
- RRP36 (ribosomal RNA processing 36)
- ANO8 (anoctamin 8)
- XPNPEP1 (X-prolyl aminopeptidase 1)
- RGS19 (regulator of G protein signaling 19)
- POLR2D (RNA polymerase II subunit D)
- THG1L (tRNA-histidine guanylyltransferase 1 like)
- STK11 (serine/threonine kinase 11)
- ITPA (inosine triphosphatase)
- UCHL3 (ubiquitin C-terminal hydrolase L3)
- CCNG2 (cyclin G2)
- HECA (HECA ribonucleoprotein granule regulator)
- RWDD4 (RWD domain containing 4)
- CD2BP2 (CD2 cytoplasmic tail binding protein 2)
- NDUFAF5 (NADH:ubiquinone oxidoreductase complex assembly factor 5)
- CASK (calcium/calmodulin dependent serine protein kinase)
- LRRC57 (leucine rich repeat containing 57)
- NISCH (nischarin)
- CHP2 (calcineurin like EF-hand protein 2)
- LAT2 (linker for activation of T cells family member 2)
- PODN (podocan)
- BDH2 (3-hydroxybutyrate dehydrogenase 2)
- ZCCHC17 (zinc finger CCHC-type containing 17)
- CDK5RAP1 (CDK5RAP1 mitochondrial tRNA methylthiotransferase)
- TSEN15 (tRNA splicing endonuclease subunit 15)
- ZNF12 (zinc finger protein 12)
- DERA (deoxyribose-phosphate aldolase)
- BMP3 (bone morphogenetic protein 3)
- LPIN2 (lipin 2)
- CRNKL1 (crooked neck pre-mRNA splicing factor 1)
- QRSL1 (glutaminyl-tRNA amidotransferase subunit QRSL1)
- CEP95 (centrosomal protein 95)
- TPD52 (tumor protein D52)
- PPIP5K2 (diphosphoinositol pentakisphosphate kinase 2)
- IL6R (interleukin 6 receptor)
- BOD1L2 (biorientation of chromosomes in cell division 1 like 2)
- TMEM183BP (transmembrane protein 183B, pseudogene)
- DPYSL2 (dihydropyrimidinase like 2)
- LNX1 (ligand of numb-protein X 1)
- RIOX2 (ribosomal oxygenase 2)

Gene list: PMC10022811-pone.0282772.s002.xlsx-DE Up-Gene Name
Study: PMC10022811
